Phenotype: Polycystic liver disease
Organism: Homo sapiens
Source: Human Phenotype Ontology gene annotations
Identifier: HP:0006557
Parent terms: is a Cystic liver disease

Genes with this phenotype in their diseases (13):
- GANAB (glucosidase II alpha subunit): Autosomal dominant polycystic kidney disease (ORPHA:730, occasional)
- NEK8 (NIMA related kinase 8): Autosomal dominant polycystic kidney disease (ORPHA:730, occasional)
- PKD2 (polycystin 2, transient receptor potential cation channel): Autosomal dominant polycystic kidney disease (ORPHA:730, occasional)
- ALG9 (ALG9 alpha-1,2-mannosyltransferase): Autosomal dominant polycystic kidney disease (ORPHA:730, occasional)
- PRKCSH (PRKCSH beta subunit of glucosidase II): Isolated polycystic liver disease (ORPHA:2924, very frequent); polycystic liver disease 1 (OMIM:174050, 6/6)
- DNAJB11 (DnaJ heat shock protein family (Hsp40) member B11): Autosomal dominant polycystic kidney disease (ORPHA:730, occasional)
- ALG5 (ALG5 dolichyl-phosphate beta-glucosyltransferase): Autosomal dominant polycystic kidney disease (ORPHA:730, occasional)
- BICC1 (BicC family RNA binding protein 1): Autosomal dominant polycystic kidney disease (ORPHA:730, occasional)
- ALG8 (ALG8 alpha-1,3-glucosyltransferase): Isolated polycystic liver disease (ORPHA:2924, very frequent)
- LRP5 (LDL receptor related protein 5): Isolated polycystic liver disease (ORPHA:2924, very frequent)
- SEC63 (SEC63 protein translocation regulator): Isolated polycystic liver disease (ORPHA:2924, very frequent)
- PKD1 (polycystin 1, transient receptor potential channel interacting): Autosomal dominant polycystic kidney disease (ORPHA:730, occasional)
- IFT140 (intraflagellar transport 140): Autosomal dominant polycystic kidney disease (ORPHA:730, occasional)
